Set: Myotonic Dystrophy
Species: Homo sapiens
Database: Harmonizome dataset HuGE Navigator Gene-Phenotype Associations
Set type: phenotype
Association: gene-phenotype associations by automated GWAS curation
Measurement: genetic association by text-mining

Genes (12):
- CLCN1 (chloride voltage-gated channel 1)
- CNBP (CCHC-type zinc finger nucleic acid binding protein)
- AR (androgen receptor)
- ATXN1 (ataxin 1)
- MBNL1 (muscleblind like splicing regulator 1)
- ATXN3 (ataxin 3)
- KCNN3 (potassium calcium-activated channel subfamily N member 3)
- FMR1 (fragile X messenger ribonucleoprotein 1)
- ATN1 (atrophin 1)
- FXN (frataxin)
- HTT (huntingtin)
- DMPK (DM1 protein kinase)
